GO term: mediator complex
Species: Gallus gallus
Database: Gene Ontology annotations
Description: A protein complex that interacts with the carboxy-terminal domain of the largest subunit of RNA polymerase II and plays an active role in transducing the signal from a transcription factor to the transcriptional machinery. The mediator complex is required for activation of transcription of most protein-coding genes, but can also act as a transcriptional corepressor. The Saccharomyces complex contains several identifiable subcomplexes: a head domain comprising Srb2, -4, and -5, Med6, -8, and -11, and Rox3 proteins; a middle domain comprising Med1, -4, and -7, Nut1 and -2, Cse2, Rgr1, Soh1, and Srb7 proteins; a tail consisting of Gal11p, Med2p, Pgd1p, and Sin4p; and a regulatory subcomplex comprising Ssn2, -3, and -8, and Srb8 proteins. Metazoan mediator complexes have similar modular structures and include homologs of yeast Srb and Med proteins.
Identifier: GO:0016592
Synonyms: L mediator complex; Srb-mediator complex
Parent terms: is a nuclear protein-containing complex
Aspect: cellular component
Evidence codes: IBA biological aspect of ancestor; IEA electronic annotation; ISS sequence or structural similarity

Genes annotated directly (7):
- THRAP3 (thyroid hormone receptor associated protein 3): part of, IBA; IEA
- BCLAF1 (BCL2 associated transcription factor 1): part of, IBA
- MED1 (mediator complex subunit 1): part of, IEA; ISS; IBA
- MED28 (mediator complex subunit 28): part of, IBA
- BCLAF3 (BCLAF1 and THRAP3 family member 3): part of, IBA
- MED17 (mediator complex subunit 17): part of, IEA; IBA; ISS
- CCNC (cyclin C): part of, IBA; IEA

Genes annotated directly: part of, IEA (9):
CDK8, MED10, MED13, MED13L, MED20, MED31, MED4, MED8, PPARGC1B

Genes annotated directly: part of, IEA; IBA (15):
- MED27 (mediator complex subunit 27)
- MED12L (mediator complex subunit 12L)
- MED24 (mediator complex subunit 24)
- MED29 (mediator complex subunit 29)
- MED12 (mediator complex subunit 12)
- MED18 (mediator complex subunit 18)
- MED16 (mediator complex subunit 16)
- MED14 (mediator complex subunit 14)
- MED22 (mediator complex subunit 22)
- MED1L (mediator complex subunit 1 like)
- MED21 (mediator complex subunit 21)
- MED9 (mediator complex subunit 9)
- MED7 (mediator complex subunit 7)
- MED19 (mediator complex subunit 19)
- MED26 (mediator complex subunit 26)
